Organism: Homo sapiens
Source: Enrichr library Orphanet Augmented 2021
Set type: genes associated with a disease
Resource: http://www.orphadata.org/

Genes (101):
- ABRA (actin binding Rho activating protein)
- ACTA1 (actin alpha 1, skeletal muscle)
- ACTC1 (actin alpha cardiac muscle 1)
- ACTN2 (actinin alpha 2)
- AKAP6 (A-kinase anchoring protein 6)
- APOBEC2 (apolipoprotein B mRNA editing enzyme catalytic subunit 2)
- ART3 (ADP-ribosyltransferase 3 (inactive))
- ASB10 (ankyrin repeat and SOCS box containing 10)
- ASB11 (ankyrin repeat and SOCS box containing 11)
- ASB15 (ankyrin repeat and SOCS box containing 15)
- ATP1A2 (ATPase Na+/K+ transporting subunit alpha 2)
- C10orf71 (chromosome 10 open reading frame 71)
- C14orf180 (chromosome 14 open reading frame 180)
- CACNA1S (calcium voltage-gated channel subunit alpha1 S)
- CAMK2A (calcium/calmodulin dependent protein kinase II alpha)
- CASQ1 (calsequestrin 1)
- CASQ2 (calsequestrin 2)
- CAV3 (caveolin 3)
- CCDC141 (coiled-coil domain containing 141)
- CKM (creatine kinase, M-type)
- CKMT2 (creatine kinase, mitochondrial 2)
- CMYA5 (cardiomyopathy associated 5)
- COX6A2 (cytochrome c oxidase subunit 6A2)
- CSRP3 (cysteine and glycine rich protein 3)
- CTNNA3 (catenin alpha 3)
- DHRS7C (dehydrogenase/reductase 7C)
- DMD (dystrophin)
- DUSP26 (dual specificity phosphatase 26)
- FBXO40 (F-box protein 40)
- FILIP1 (filamin A interacting protein 1)
- HERC1 (HECT and RLD domain containing E3 ubiquitin protein ligase family member 1)
- HHATL (hedgehog acyltransferase like)
- HJV (hemojuvelin BMP co-receptor)
- HRC (histidine rich calcium binding protein)
- HSPB3 (heat shock protein family B (small) member 3)
- KBTBD12 (kelch repeat and BTB domain containing 12)
- KBTBD13 (kelch repeat and BTB domain containing 13)
- KLHL40 (kelch like family member 40)
- KLHL41 (kelch like family member 41)
- LDB3 (LIM domain binding 3)
- LMOD2 (leiomodin 2)
- LMOD3 (leiomodin 3)
- LRRC14B (leucine rich repeat containing 14B)
- LRRC39 (leucine rich repeat containing 39)
- MLIP (muscular LMNA interacting protein)
- MYF6 (myogenic factor 6)
- MYH1 (myosin heavy chain 1)
- MYH2 (myosin heavy chain 2)
- MYH6 (myosin heavy chain 6)
- MYH7 (myosin heavy chain 7)
- MYH7B (myosin heavy chain 7B)
- MYL1 (myosin light chain 1)
- MYL2 (myosin light chain 2)
- MYL3 (myosin light chain 3)
- MYLK3 (myosin light chain kinase 3)
- MYO18B (myosin XVIIIB)
- MYOM1 (myomesin 1)
- MYOM3 (myomesin 3)
- MYOT (myotilin)
- MYOZ2 (myozenin 2)
- NEB (nebulin)
- NMRK2 (nicotinamide riboside kinase 2)
- NPY6RP (neuropeptide Y receptor Y6, pseudogene)
- NRAP (nebulin related anchoring protein)
- NT5C1A (5'-nucleotidase, cytosolic IA)
- PDE4DIP (phosphodiesterase 4D interacting protein)
- PGAM2 (phosphoglycerate mutase 2)
- PLN (phospholamban)
- POPDC2 (popeye domain cAMP effector 2)
- PPP1R12B (protein phosphatase 1 regulatory subunit 12B)
- PPP1R3A (protein phosphatase 1 regulatory subunit 3A)
- PRKN (parkin RBR E3 ubiquitin protein ligase)
- PRSS42P (serine protease 42, pseudogene)
- PRSS44P (serine protease 44, pseudogene)
- PYGM (glycogen phosphorylase, muscle associated)
- RBFOX1 (RNA binding fox-1 homolog 1)
- RPL3L (ribosomal protein L3 like)
- RPL7P3 (ribosomal protein L7 pseudogene 3)
- RYR3 (ryanodine receptor 3)
- SELENON (selenoprotein N)
- SGCA (sarcoglycan alpha)
- SLN (sarcolipin)
- SMCO1 (single-pass membrane protein with coiled-coil domains 1)
- SMPX (small muscle protein X-linked)
- SMYD1 (SET and MYND domain containing 1)
- SRL (sarcalumenin)
- STYXL2 (serine/threonine/tyrosine interacting like 2)
- SYNPO2L (synaptopodin 2 like)
- TECRL (trans-2,3-enoyl-CoA reductase like)
- TMEM182 (transmembrane protein 182)
- TNNI1 (troponin I1, slow skeletal type)
- TNNT2 (troponin T2, cardiac type)
- TRDN (triadin)
- TRIM63 (tripartite motif containing 63)
- TTN (titin)
- TXLNB (taxilin beta)
- UNC45B (unc-45 myosin chaperone B)
- XIRP1 (xin actin binding repeat containing 1)
- XIRP2 (xin actin binding repeat containing 2)
- ZNF106 (zinc finger protein 106)
- ZNF154 (zinc finger protein 154)

Gene list: Classic multiminicore myopathy ORPHA:324604
